Gene set: FYB
Species: Homo sapiens
Database: Harmonizome dataset Pathway Commons Protein-Protein Interactions
Description: FYN binding protein. The protein encoded by this gene is an adapter for the FYN protein and LCP2 signaling cascades in T-cells. The encoded protein is involved in platelet activation and controls the expression of interleukin-2. Three transcript variants encoding different isoforms have been found for this gene. [provided by RefSeq, Jul 2011] (NCBI Entrez Gene Database, 2533)
Link: http://www.ncbi.nlm.nih.gov/gene/2533
Set type: interacting protein
Association: protein-protein associations from low-throughput or high-throughput protein-protein interaction data
Measurement: association by data aggregation

Genes (72):
DNM3, ABL1, CBLB, CD4, PSTPIP2, PIK3R1, DOCK2, FER, BCL10, DYNC1H1, BABAM2, NCKIPSD, PRKCQ, SKAP2, PTPRA, CARD11, BTK, CAD, EVL, FUS, CD3E, KRT36, MAP3K7, PIK3R2, WAS,
PTPN11, HSPG2, LRRK1, LCP2, VASP, ARHGEF2, GRAP2, GAB2, TFG, UBC, CRKL, FASLG, UBASH3B, NCK1, HLA-DRA, HLA-DRB1, CRK, DNM2, SELENOH, SH2D1A, CD3D, CD247, CD2AP, DARS1, UBR4,
ASAP1, CD3G, CBL, PLCG1, BCAR1, SRC, CTTN, RASA1, PTPN6, SHC1, ABRAXAS2, CLPX, CNOT1, FYN, GAB1, ARAP1, NCK2, GRB2, ENAH, KRT33A, CKAP5, SKAP1
